EPB41L4A-DT (EPB41L4A divergent transcript)
Homo sapiens, LncTarD

Positively regulated targets (1):
- FOXL1 (forkhead box L1): Hepatocellular carcinoma, ceRNA(miR-301a-5p), cell proliferation(+);cell migration(+);cell invasion(+);cancer progression(-);tumorigenesis(-);cell metastasis(-); PMID 30971290
